phosphoribosylamine-glycine ligase activity
Rattus norvegicus, Gene Ontology annotations

Catalysis of the reaction: 5-phospho-D-ribosylamine + ATP + glycine = N(1)-(5-phospho-D-ribosyl)glycinamide + ADP + 2 H+ + phosphate.

Identifier: GO:0004637
Parent terms: is a ligase activity, forming carbon-nitrogen bonds
Aspect: molecular function
Evidence codes: IBA biological aspect of ancestor; IDA direct assay; IEA electronic annotation; ISO sequence orthology

Genes annotated directly (1):
- Gart (phosphoribosylglycinamide formyltransferase, phosphoribosylglycinamide synthetase, phosphoribosylaminoimidazole synthetase): enables, IDA PMID:3532702; IEA; IBA; ISO
